# hsa-miR-126

Organism: Homo sapiens
Source: miRecords validated targets

Validated targets (6):
- CRKL (CRK like proto-oncogene, adaptor protein): PMID 18602365
- VEGFA (vascular endothelial growth factor A): PMID 19223090, 21249429
- PIK3R2 (phosphoinositide-3-kinase regulatory subunit 2): PMID 18663744, 21249429
- TOM1 (target of myb1 membrane trafficking protein): PMID 20083669
- IRS1 (insulin receptor substrate 1): PMID 18834857
- VCAM1 (vascular cell adhesion molecule 1): PMID 18227515
